# mRNA processing (GO:0006397)

Organism: Drosophila melanogaster
Source: FlyEnrichr library GO Biological Process GeneRIF
Set type: genes linked to the term through PubMed papers that mention both

Genes (11):
- Snp (Snipper)
- Cbp80 (cap binding protein 80)
- piwi (P-element induced wimpy testis)
- TBPH (TAR DNA-binding protein-43 homolog)
- Hsc70-4 (Heat shock protein 70 cognate 4)
- AGO3 (Argonaute 3)
- aub (aubergine)
- betaTub56D (beta-Tubulin at 56D)
- Iswi (Imitation SWI)
- ps (pasilla)
- orb2 (orb2)
